# primary coenzyme Q10 deficiency 1

Organism: Mus musculus
Source: Alliance of Genome Resources disease annotations
Evidence codes: IEA electronic annotation

A primary coenzyme Q10 deficiency that has material basis in an autosomal recessive mutation of the COQ2 gene on chromosome 4q21.22-q21.23.

Associated genes (1):
- Coq2 (coenzyme Q2 4-hydroxybenzoate polyprenyltransferase): implicated via orthology, IEA based on COQ2 (Hsa); IEA based on COQ2 (Sce), Coq2 (Dme)

Identifier: DOID:0070238
Synonyms: coenzyme Q deficiency 1; COQ10D1; CoQ deficiency 1; primary CoQ10 deficiency 1; ubiquinone deficiency 1
Parent terms: is a coenzyme Q10 deficiency disease
